Term: pituitary gland disease
Species: Homo sapiens
Database: DISEASES (Jensen lab), knowledge channel; confidence from 1 to 5
Description: An endocrine system disease that is located in the pituitary gland.
Identifier: DOID:53
Synonyms: Adenohypophyseal Disease; adenohypophyseal diseases; Anterior Pituitary Disease; anterior pituitary diseases; Hypophyseal Disorder; hypophyseal disorders
Parent terms: is a hypothalamic disease; is a endocrine system disease
Child terms with annotated genes: hyperpituitarism (5); Pituitary Neoplasms (1); hypopituitarism (30); diabetes insipidus (5)

Genes annotated directly (1):
- PRL (prolactin): confidence 4, AmyCo

Genes annotated directly: confidence 5, MedlinePlus (30):
GLI2, GH1, ARNT2, PAX6, RAX, GHRHR, HESX1, LHX4, IGSF1, OTX2, ZSWIM6, RNPC3, FGFR1, PNPLA6, FOXA2, POU1F1, SOX2, PROKR2, GLI3, LHX3, SOX3, PROP1, TBC1D32, ROBO1, BTK,
FGF8, TGIF1, CHD7, BMP4, TCF7L1

Further genes annotated to more specific terms (10):
GPC3, AVPR2, AQP2, WFS1, PIGA, CISD2, DNMT3A, OFD1, AVP, GPC4
